Organism: Homo sapiens
Source: CellMarker 2.0
Tissue: Bladder
Condition: normal

Marker genes (2):
- KRT17 (keratin 17): experiment (PMID 31462402)
- KRT5 (keratin 5): experiment (PMID 31462402)

Cell type: Basal cell, Bladder
Cell Ontology: CL:0000646
Papers: Single-Cell Transcriptomic Map of the Human and Mouse Bladders. Journal of the American Society of Nephrology : JASN 2019 (PMID 31462402)
